Organism: Saccharomyces cerevisiae S288C
Source: Saccharomyces Genome Database phenotype annotations

Genes whose perturbation gives this phenotype (2):
- RAD6 (E2 ubiquitin-conjugating protein RAD6): conditional, classical genetics, altered distribution of Ty1 element transposition with decreased transposition into the 5' end under PMID:10803884; null, classical genetics, altered distribution of Ty1 element transposition with decreased transposition into the 5' end under PMID:10803884; reduction of function, classical genetics, altered distribution of Ty1 element transposition with decreased transposition into the 5' end under PMID:10803884
- BDP1 (transcription factor TFIIIB subunit BDP1): unspecified, classical genetics PMID:15833918

Phenotype: transposable element transposition: abnormal
Integration of a transposable element  into new positions in the genome.
